Relations of Homo sapiens PSME2 in curated interaction databases, through Pathway Commons

PSME2 interacts with AAR2 (BioGRID) [PMID 28515276]; APP (BioGRID) [PMID 21832049]; ARHGAP17 (BioGRID) [PMID 35831314]; BAG3 (BioGRID) [PMID 23824909]; BMAL1 (BioGRID) [PMID 29871923]; BRD4 (BioGRID) [PMID 32416067]; CAP1 (BioGRID) [PMID 22939629]; CARMIL1 (BioGRID) [PMID 35831314]; CBL (BioGRID) [PMID 36470425]; CCND2 (BioGRID) [PMID 27371349]; CCNF (BioGRID) [PMID 36114006]; CDK15 (IntAct/BioGRID) [PMID 28514442, 33961781]; CFTR (IntAct/BioGRID) [PMID 17110338, 26618866, 29924966, 36012204]; CIT (BioGRID) [PMID 31586073]; CLUAP1 (BioGRID) [PMID 29615496]; CTRL (IntAct/BioGRID) [PMID 26186194, 28514442, 33961781]; DDTL (BioGRID) [PMID 22939629]; DUSP23 (IntAct/BioGRID) [PMID 32296183]; EFTUD2 (BioGRID) [PMID 28515276]; ENG (IntAct/BioGRID) [PMID 31540324]; EPHA2 (IntAct/BioGRID) [PMID 21988832]; FBXO7 (IntAct/BioGRID) [PMID 28514442, 33961781]; FGB (IntAct/BioGRID) [PMID 28514442, 33961781]; FSCN1 (BioGRID) [PMID 31298480]; FZR1 (BioGRID) [PMID 33306668].
PSME2 interacts with GARS1 (BioGRID) [PMID 22939629]; GJA3 (BioGRID) [PMID 33961781]; GJA8 (BioGRID) [PMID 33961781]; GLS (BioGRID) [PMID 35831314]; GOT1 (BioGRID) [PMID 33961781]; GPRC5D (BioGRID) [PMID 33961781]; H2AP (BioGRID) [PMID 33961781]; HSD17B10 (IntAct/BioGRID) [PMID 29128334]; HSPA8 (BioGRID) [PMID 32687490]; IKBKE (IntAct) [PMID 17353931]; LNX1 (IntAct/BioGRID) [PMID 32296183]; LRRK2 (IntAct) [PMID 31046837]; MAPK6 (IntAct/BioGRID) [PMID 26972000]; MAPT (IntAct) [PMID 35063084]; MCM2 (BioGRID) [PMID 25963833]; MGMT (BioGRID) [PMID 16226712]; MTCH2 (BioGRID) [PMID 27684187]; MVB12A (BioGRID) [PMID 35831314]; MYOD1 (IntAct/BioGRID) [PMID 21988832]; NAA10 (IntAct/BioGRID) [PMID 23624078]; NAA40 (BioGRID) [PMID 33916271]; NBR1 (BioGRID) [PMID 33545068]; NHLH1 (BioGRID) [PMID 21988832]; NSF (BioGRID) [PMID 35831314]; NTRK1 (BioGRID) [PMID 25921289].
PSME2 interacts with PAPSS1 (BioGRID) [PMID 35831314]; PARD3 (BioGRID) [PMID 18685789]; PCCA (BioGRID) [PMID 35831314]; PIH1D1 (BioGRID) [PMID 28515276]; PKHD1 (BioGRID) [PMID 18685789]; PLD3 (BioGRID) [PMID 35007762]; PPP2R2B (BioGRID) [PMID 33961781]; PRKN (BioGRID) [PMID 23503661]; PRPF8 (BioGRID) [PMID 28515276]; PSMA1 (IntAct/BioGRID) [PMID 22939629, 26186194, 28514442, 29568061, 33961781, 35831314]; PSMA2 (BioGRID) [PMID 19193609, 22939629, 33961781, 35271311, 35831314]; PSMA3 (BioGRID) [PMID 22939629, 30009671, 35831314]; PSMA4 (BioGRID) [PMID 11745344, 35271311, 35831314]; PSMA5 (BioGRID) [PMID 22939629, 33961781, 35271311, 35831314]; PSMA6 (BioGRID) [PMID 22939629, 35831314]; PSMA7 (BioGRID) [PMID 33961781, 35831314]; PSMB1 (IntAct/BioGRID) [PMID 22939629, 28514442, 33961781, 35271311, 35831314]; PSMB10 (BioGRID) [PMID 11745344]; PSMB2 (IntAct/BioGRID) [PMID 28514442, 32723828, 33961781]; PSMB3 (IntAct/BioGRID) [PMID 22939629, 28514442, 33961781, 35831314]; PSMB4 (IntAct/BioGRID) [PMID 26186194, 28514442, 33961781, 35831314]; PSMB5 (BioGRID) [PMID 22939629, 35831314]; PSMB6 (BioGRID) [PMID 11745344, 35831314]; PSMB7 (IntAct/BioGRID) [PMID 11745344, 26186194, 28514442, 33961781, 35831314]; PSMB8 (BioGRID) [PMID 11745344, 33961781].
PSME2 interacts with PSMB9 (IntAct/BioGRID) [PMID 11745344, 26186194, 28514442, 30833792, 33961781]; PSMC1 (BioGRID) [PMID 22939629, 35831314]; PSMC2 (BioGRID) [PMID 22939629, 35831314]; PSMC3 (BioGRID) [PMID 35271311, 35831314]; PSMC4 (BioGRID) [PMID 22939629, 35831314]; PSMC5 (BioGRID) [PMID 22939629, 35831314]; PSMC6 (BioGRID) [PMID 35831314]; PSMD1 (BioGRID) [PMID 22939629, 35831314]; PSMD10 (BioGRID) [PMID 35831314]; PSMD11 (BioGRID) [PMID 35831314]; PSMD12 (BioGRID) [PMID 35831314]; PSMD13 (BioGRID) [PMID 35831314]; PSMD14 (BioGRID) [PMID 17323924, 28821611, 35530310, 35831314]; PSMD2 (BioGRID) [PMID 22939629, 35831314]; PSMD3 (BioGRID) [PMID 35831314]; PSMD4 (BioGRID) [PMID 35831314]; PSMD5 (BioGRID) [PMID 35831314]; PSMD6 (BioGRID) [PMID 11745344, 35271311, 35831314]; PSMD7 (BioGRID) [PMID 22939629, 35831314]; PSMD8 (BioGRID) [PMID 35831314]; PSMD9 (BioGRID) [PMID 35831314]; PSME1 (IntAct/BioGRID/HPRD) [PMID 8663520, 9325261, 9346951, 16189514, 19017543, 22863883 and 5 more]; PSME3 (BioGRID) [PMID 35831314]; PSMG2 (BioGRID) [PMID 33961781]; PTMA (BioGRID) [PMID 22939629].
PSME2 interacts with RECQL4 (BioGRID) [PMID 29229926]; RNF26 (IntAct/BioGRID) [PMID 28514442, 33961781]; RPL31 (BioGRID) [PMID 34079125]; SDCBP (IntAct/BioGRID) [PMID 28514442, 32296183, 33961781]; SEC31A (BioGRID) [PMID 35831314]; SEM1 (IntAct/BioGRID) [PMID 24811749]; SH3BGRL (IntAct/BioGRID) [PMID 31980649]; SIRT7 (BioGRID) [PMID 28655758]; SOD1 (IntAct/BioGRID) [PMID 29128334]; SPPL2B (IntAct/BioGRID) [PMID 28514442, 33961781]; STX17 (BioGRID) [PMID 33961781]; SUGT1 (BioGRID) [PMID 35831314]; TENT5C (BioGRID) [PMID 32963011]; TGOLN2 (BioGRID) [PMID 35696571]; TMCO3 (IntAct/BioGRID) [PMID 28514442, 33961781]; TMEM258 (BioGRID) [PMID 33961781]; TNN (BioGRID) [PMID 22939629]; TRIM67 (BioGRID) [PMID 36215168]; TXLNA (BioGRID) [PMID 35831314]; U2AF2 (BioGRID) [PMID 26641092]; UBL5 (IntAct/BioGRID) [PMID 32296183]; UCHL5 (BioGRID) [PMID 34761751]; VIRMA (BioGRID) [PMID 29507755]; WDR5 (BioGRID) [PMID 33022573]; WWP2 (BioGRID) [PMID 31048545].
PSME2 interacts with ZDHHC5 (IntAct) [PMID 31402609]; ZRANB1 (BioGRID) [PMID 35944360].
PSME2 is in a complex with PSMA1 (CORUM) [PMID 11676531]; PSMA2 (CORUM) [PMID 11676531]; PSMA3 (CORUM) [PMID 11676531]; PSMA4 (CORUM) [PMID 11676531]; PSMA5 (CORUM) [PMID 11676531]; PSMA6 (CORUM) [PMID 11676531]; PSMA7 (CORUM) [PMID 11676531]; PSMB1 (CORUM) [PMID 11676531]; PSMB2 (CORUM) [PMID 11676531]; PSMB3 (CORUM) [PMID 11676531]; PSMB4 (CORUM) [PMID 11676531]; PSMB5 (CORUM) [PMID 11676531]; PSMB6 (CORUM) [PMID 11676531]; PSMB7 (CORUM) [PMID 11676531]; PSMC1 (CORUM) [PMID 11676531]; PSMC2 (CORUM) [PMID 11676531]; PSMC3 (CORUM) [PMID 11676531]; PSMC4 (CORUM) [PMID 11676531]; PSMC5 (CORUM) [PMID 11676531]; PSMC6 (CORUM) [PMID 11676531]; PSMD1 (CORUM) [PMID 11676531]; PSMD10 (CORUM) [PMID 11676531]; PSMD11 (CORUM) [PMID 11676531]; PSMD12 (CORUM) [PMID 11676531]; PSMD13 (CORUM) [PMID 11676531].
PSME2 is in a complex with PSMD14 (CORUM) [PMID 11676531]; PSMD2 (CORUM) [PMID 11676531]; PSMD3 (CORUM) [PMID 11676531]; PSMD4 (CORUM) [PMID 11676531]; PSMD5 (CORUM) [PMID 11676531]; PSMD6 (CORUM) [PMID 11676531]; PSMD7 (CORUM) [PMID 11676531]; PSMD8 (CORUM) [PMID 11676531]; PSMD9 (CORUM) [PMID 11676531]; PSME1 (CORUM) [PMID 9325261, 11676531].